flower
Homo sapiens, Harmonizome dataset TISSUES Text-mining Tissue Protein Expression Evidence Scores

The reproductive structure of the anthophyta or angiosperms. (BRENDA Tissue and Enzyme Source Ontology, BTO_0000469)

Set type: tissue
Association: protein-tissue associations from automated text-mining of biomedical literature
Measurement: association by text-mining

Genes (2628):
TPM1, CDSN, MAPT, TTN, RAD51, GSN, PFN4, NEB, PFN2, PFN1, SEPTIN5, CALD1, FMN1, DNAH8, MGAM, DES, TNNT2, GUSB, CALM1, CALM3, CALM2, BFSP2, SEPTIN7, ACE2, NEFM,
PHF1, GFAP, MASP1, NEFH, POTEI, ACT, INS, POTEF, RAD52, NDC1, MYBPC2, MYB, VCL, COX6CP4, MYLK, AGPS, SIGLEC10, MASP2, MYBPC3, ACTG2, TNNI3, MYO5A, GABBR1, ARHGAP21, FN1,
FSCN1, DNM2, TMOD4, TMOD1, CRLF1, ACTA2, MATK, MAP2, MYL12A, ERVW-1, BOLL, ACTA1, MT-ATP8, ACTG1, MAP4, CYCS, TPM2, FSCN2, TRPC4AP, FSCN3, CCK, PVALB, CARMIL1, KRT8, PLS1,
MYOM2, TPR, YWHAQ, DSP, ALB, ALPP, NFKBIZ, VASP, ALPG, ACTB, WAS, ALPL, SYNM, CHMP4B, CHMP4A, KRT18, KRT81, PACS2, LAMB3, TPM3, F2, NEBL, BFSP1, DIAPH3, DMC1,
KRT86, MND1, COL17A1, CDK5, PHF6, PABPN1, SEPTIN3, HTR1A, KNG1, COBL, RANBP2, SEPTIN6, SEPTIN9, CRYAB, TAC1, TMSB4X, VPS4A, DCTN1, SEPTIN11, SST, CD4, SOD2, LYZ, NOTCH1, TUBA1A,
KCNQ2, MSH6, CSN1S1, FURIN, RNASEH2A, CAT, CA1, PPAN, CDC42, ACTR2, GSK3B, TMOD3, NPS, NGF, MPG, ACHE, KRT14, POMC, CDH23, CRYGD, COL7A1, CD79A, FLG, GAN, SLC17A5,
LARP6, TRH, ADORA1, DNASE1, CTTN, ACP3, CFL2, EIF4G2, NUP153, PTPA, CHMP2A, SCN8A, GRM1, KCNMA1, SEPTIN12, ENO2, ITGA2, PCDH15, APOE, APP, LAMC2, NFYB, MYO6, TNNT1, KCNA1,
FAM20C, NEXN, CHMP3, INA, TSPO, CNR1, AXIN2, GJD2, CACNA1G, COG2, CACNA1H, PITX1, KRT1, KCNC1, NUMA1, TNNI1, FOS, CSN3, CALCA, TNNT3, BRCA2, NUP214, HCN1, SYP, RPS16,
RNASET2, KLK15, FTH1, PRNP, MYH6, JUP, FTL, VIM, GZMK, EPB41, ACE, GNRH1, SCN1A, RECQL5, CTPS1, PHF12, PPP1R17, KCNC4, ANLN, TYR, RPGR, HAP1, ANK1, SPARC, ATP12A,
KCNQ3, WDR1, ATP4A, KCNN3, PTH, NPY, DMD, KNTC1, MARCHF7, GRIN2B, BSN, CHAT, RAD54B, SH2D3C, TWF2, CHMP6, CTSL, NES, OR1D4, BDNF, DAND5, MYL2, OGT, MED12, GP2,
CDC14A, MMUT, TEKT2, ARMC1, SMARCA1, GABRG2, TNF, SCN10A, TARBP2, PSMC3IP, TPM4, RGPD3, BCHE, HCRT, TRPV1, OPRM1, RPS3, FBXO17, EEF1A1, LAX1, HTR3A, JMY, ZP1, KCNC3, CRP,
CD44, ANKK1, CRH, F8, FLNA, GSTA2, SPG7, MYH9, GLUL, CALB1, MYO1B, KCNA2, ELN, RAC1, GSTA4, MLN, NID1, PPP1R12A, CDH1, SMARCA4, MYO1A, PDYN, TNNI2, GSTA3, INF2,
RAC3, MYO10, MDH1, MAP1B, GSTA1, SNCB, ELL, TMPRSS11D, MYBPC1, VWF, APOB, CA4, CBS, TH, MDH2, KBTBD13, MYPN, HCN2, WHAMM, MNX1, ERF, EZR, ACSL1, PIGY, CASP3,
CTSC, XRCC4, KRT9, CA2, PLAGL2, CUL1, LSM4, DRD2, MYLK3, PROS1, ITPR1, PDSS1, CDIPT, PSEN1, GAPDH, LAP3, UTRN, LEP, TMBIM6, ZP4, MITD1, GRM5, FLII, MRPL58, KCNC2,
GLB1, SCN3A, PTGS1, GCG, MYOZ1, HELQ, EEF1A1P6, GYPE, RYR1, GAD1, SEPTIN2, SKP1, SMARCA2, AGAP2, TGM1, MAVS, RPS14, MYOT, KRT5, IVD, DCN, GSTM1, RHO, HSPA4, TBCCD1,
CALB2, ITPR3, DECR1, KHDRBS3, SCAMP3, TCAP, TTBK1, PXN, CXXC5, MTR, SRC, MYBPH, TRIM37, NTS, PPL, CPSF4, KRT10, DHRS2, SDC2, GRIN2A, LMOD3, ANPEP, DERA, CACNA1A, PFKM,
SPEG, SARS1, DCAF7, ACO1, IGF1, AKT1, HCCAT5, CD34, DMTN, MCM8, PORCN, ATP11A, RICTOR, CHRNA4, IL31RA, GOLPH3, ABI3, CAV3, GSR, GC, MYH11, TXN, GLE1, DPP4, CACNG3,
CCKBR, MB, TCHH, ATP6V0B, KRT6A, PLAAT5, CEACAM1, HMGA1, MYO1C, CLPX, LBR, MMP2, ARPC2, PTMS, SP140, NHEJ1, ZP2, FBLL1, RPIA, BCR, GPX1, MSN, TTR, SELP, STX8,
BGLAP, GPX5, ACTC1, LXN, GPX4, GAD2, TMPRSS2, ADCY2, TNC, ACAN, SALL4, GGT1, CIC, PTGDR, LATS1, FHOD1, IL1B, KCNA6, NT5C1B, RDX, PLCZ1, HARS2, DDX19B, CORO1B, TACO1,
CACNA2D2, JMJD6, JUN, RAD54L, CDK1, PCNA, KRT16, MMP9, HTN3, NBPF10, HSPD1, ATP5PF, RDM1, COLQ, BACE1, IDH2, RBFOX3, SLC6A4, MBP, NUP98, AGL, ZYX, METTL13, PIGG, DNTT,
IL6, ZNF346, ACTN2, DNM1L, ACO2, LMNB1, GNPTAB, PPP1R18, SCP2, CORT, MCRIP2, CTSS, NMS, CACNA1B, AVP, CCKAR, MSMB, SLC3A2, LOX, FES, HTRA1, ARPP21, CFL1, TF, BMP2,
BRCA1, LMNB2, FLNC, PTGS2, UBE2S, PDLIM2, SRA1, DNAJC16, PLS3, CHMP4C, CORO1A, FMN2, ADH1A, PON1, AP2M1, NPEPPS, TEKT4, ASPDH, DPP6, CTSB, SLC25A16, FGF2, COPS2, ELP1, LST1,
HNRNPDL, LGTN, TRIP10, BRWD1, HRC, CALR, SRRM1, KRT7, CHRFAM7A, GHRL, VILL, SEPTIN14, PARP1, BCS1L, PPT1, MATN3, TRIP12, MPIG6B, ESPN, SEPTIN8, ZFYVE1, CAPNS1, THUMPD2, DSTN, KARS1,
UNC45B, PRODH, SS18L1, ADK, MFF, CLIP1, CHRM2, CDKN2A, BGN, EMD, LAMA3, ACTR1A, GOT1, CD3D, GRP, CAPZB, F3, SYN1, WDFY2, MYL6, GRIA1, RARA, ZNF335, HNRNPC, ITGB4,
GOT2, CRYGS, PRL, ERAS, FRY, FHL1, LGI2, FOXJ2, NDUFAB1, CAV1, CSNK2A1, STRC, IBSP, STRCP1, HSF4, SPP1, NBPF8, PIN1, USE1, CACNG2, PLAT, ASIC3, NEDD8, PTK7, WNT10A,
SDF4, SRPX, NFYC, LMNA, IGKV1-17, AKTIP, S100A4, RIGI, MMD, PER1, PCNX2, NUTF2, CLEC3A, AHSG, MOCS2, ELF2, TP53, FBN2, SERPINA2, LCOR, SLIRP, MAPRE1, PHGDH, KLHL27, C16orf82,
DSG1, SUMO2, MEFV, UGP2, KRTAP8-1, SRM, SDSL, HSPA8, MYH1, NOS3, MYOM1, KAT2B, CA3, ADCYAP1, MRS2, CDC42EP5, EXO1, RAD51C, PPY, VIP, ELP4, SNRNP40, LGALS4, TEKT1, APOA1,
GAL, CD68, ZFYVE21, SENP6, HDX, DNAJB1, MYL3, TJP1, PARG, PLEK, FMNL1, PYGB, CLEC2B, TMEM114, MYPOP, SPIRE1, PYGL, SH2D3A, LCMT2, EDN1, TOP1, CLEC10A, PKN1, SACS, PYGM,
FYTTD1, CASQ1, DHX9, ERBB2, IGHV3-30, HHAT, SPTBN4, HMGCR, FBL, S100B, GABRB3, BBOX1, GALP, CS, FBP1, IDH1, CASP6, KCNQ1, LIG4, KCNA4, KIN, MTHFR, NPR1, FTO, FMNL3,
DNAH9, CSPG5, MYH2, MCAT, ALDH18A1, ATP5F1E, CDH2, RHOF, TRIM25, SNORA29, BAX, HPGDS, FBN1, MBTPS2, IAH1, NLE1, GPR15, GDF5, SYCP2L, WASH7P, GAST, DBN1, COL6A5, WASHC1, SLC17A7,
YME1L1, DST, DRD4, CHIA, IREB2, TOX, RAD51AP1, UBIAD1, WASH6P, KDELR1, ACAP3, ANXA2, ESR1, DCTN2, DDX47, PPME1, PLG, AP1M2, TRPC7, LRP5, CTRL, YJU2B, CD99, SP6, LRBA,
PER2, DIAPH2, VEGFA, ANK3, XPO1, DCX, DICER1, CACTIN, SKAP2, HBG1, CD2AP, MATN1, MYO1E, CAV2, ANAPC4, SNCAIP, ITGB1, KRT19, SNTN, PLEKHB1, PPIL6, USP9X, PLEC, ATP5PO, LAMP1,
PAPSS1, ROCK1, CLPP, GGT2P, LGI1, GFER, CBLIF, PAK1, ADA, SRF, HBA2, MYL9, TNFRSF14, MFAP2, NR3C1, NARS2, ALDH5A1, PRCD, SHBG, NF1, ST8SIA2, HRAS, PER3, P4HTM, BAIAP2,
TFCP2, RNASE1, GSTT4, CASP8, JAG2, MAPK1IP1L, SRPX2, GSTT1, B3GAT1, KLHL2, KCNT1, GUCY2C, ITGA6, PPA1, SAP30, PPP1R14A, AURKB, MYOM3, EDNRA, PLK1, TACR1, CRYBB1, TIPARP, DSC3, CAMK2G,
COX5B, TTI1, MARS1, KIF5B, DCPS, KIR2DL3, SRSF1, SLC6A1, NAA15, PSMD13, ALYREF, RBBP9, KCNQ5, CDC42EP2, NUP62, TEKT3, SETX, WRNIP1, ZAN, HAND2, PRAMEF10, MAPK13, FKBP1C, CLMP, CDKL5,
FOXM1, AMPH, EIF5A, SMTNL1, SEBOX, CDC26, MEA1, GP5, MARCKS, PPARA, GREM2, TGFBI, EED, PAF1, CREB1, KTI12, MYRF, GJA1, RANGAP1, CHRNA7, FKBP1B, MAT1A, CTSD, ANKRD2, TMA7,
ASPA, EFHC2, ALLC, UQCRQ, KLK3, ENO3, BANF1, SAA1, LTF, TAP1, PRDX6, PAM16, HBA1, SNRPB, DLL1, APOLD1, SERPINB6, MYOD1, SLC8A1, PRKN, LUM, HAS1, CACNA1I, RAC2, CAST,
ADH1B, GAP43, GABRA1, NDUFB9, SEMA6C, NUP107, GZMM, NBPF1, ALDOC, G6PD, SCN2A, LPA, RSPH1, CNOT2, PDE5A, SELENOM, ITGB8, PPARG, SYNPO, TUBB, BNC1, SFTPB, CNTN2, CARD17P, PHLPP1,
HSPA9, ZP3, KIF1A, CTSA, CRYBG1, KIR2DL1, TMBIM4, COA8, ALDOB, ADRB3, IRGC, ZHX2, FAU, USF2, RAD18, PIK3C2A, PDCL, LAMB2, COASY, CSTB, B2M, AKR1B1, A1BG, PHB1, NDUFA12,
TPI1, HTR2C, LSS, MFN2, SAE1, SNCG, DSE, KRAS, SNN, CNN1, GRIK1, PNLIP, GPR162, CHGA, CGA, ZFYVE19, EIF2AK3, MRO, CDKN1C, ELP3, NCKIPSD, SMTN, AATF, SERPINA4, SCX,
WARS1, XRCC3, UNK, IQUB, UBC, ALDOA, EEF2, UAP1, MAF, SPAST, MANBA, HSP90AA1, P4HB, XRCC2, APEH, TCEA1, SPATA22, SFTPA1, FEV, GPR17, ROCK1P1, RPS27A, COX5A, FGD1, TBPL1,
EFS, TRPA1, MFN1, MARCKSL1, ADAMTS2, TADA3, SLC15A4, HCN4, UBE2V2, FLAD1, KRT13, L3MBTL3, LYPD1, EPHA4, AIF1, EIF3M, ANAPC13, SULT2A1, SYCP1, GRM2, TRPC3, EVL, DAZAP1, PRSS21, RD3,
PRKACG, TRDN, DNAH14, DNAH12, PTGDS, UBE2K, LIN7A, HK1, KRT75, ATP2A3, GNAS, HSPB1, MRRF, RLBP1, TEKT5, KRT6C, IFIH1, SYNPO2, HNRNPA1, MINK1, ADH5, ASPSCR1, OXTR, APCS, SPAG7,
GLYATL1, GDF6, PES1, OPRK1, SLC2A1, PPBPP1, PLA2G1B, MTO1, RB1, MMP10, DNMT3B, NUDT11, LIMA1, TRBC1, TGM2, CRYAA, GPHN, BBS2, TOP3A, ZNF197, HLA-DMA, SETD2, UQCR10, SPTA1, PAOX,
PNMT, GNS, GLO1, RIMS1, EIF6, ILK, GNL2, ODC1, AP1M1, POLL, KLF10, ATP13A4, TEF, UBB, KERA, CYP4A22, PPP3CA, DCXR, DHH, SPTB, TENT4A, CNOT8, NDUFB11, SERPINF2, H2AC20,
KITLG, GYPA, H2AC18, H2AC19, RPL5, CXCL17, AP3B2, RAB11FIP3, PCNT, IMPACT, VPS11, LMOD2, FUT2, PNMA2, SEPTIN4, RPL22, CLEC4D, CRYBB2, MEMO1, MGP, ENGASE, TSPAN16, NR2F6, DEDD2, SSNA1,
NUP160, ATE1, EDF1, BUB1B, PSENEN, AMD1, DEDD, EDA, FBXO38, PSMG4, TBATA, TUB, COL1A1, PRC1, MYH7, CLNK, WASL, CHORDC1, MX1, PTDSS1, POLI, FOXD3, PDHX, DHX8, TGFB1,
RPL3, TUBA3D, MPO, IMPA1, SEPTIN1, RMND5A, PGF, FEN1, EIF3G, ZNF32, IVL, IAPP, PLN, FMR1, RBX1, CLEC14A, DEFB1, GPI, CFD, P2RX2, TMSB10, CAPG, TKFC, PTPN3, MECP2,
ERG, PSMD2, CILK1, F9, RPS11, PKM, RAB9A, CUTC, CDC5L, PMEL, MICA, TECTB, F7, OCLN, F11R, IFI30, CD151, CYP4F22, SH3GLB2, MRE11, CDS1, GLRX, TRPC6, NPW, LARS1,
CYP1A1, CAPN2, MCHR1, THYN1, ITGB6, DNAH5, CLP1, ATP8A1, NSF, TECR, MN1, MON1A, ACTR3, DSPP, PRRC2A, DNAJC22, BAG2, LOXL1, ACKR1, TSGA10, TUBA3C, ATM, POP5, KRT39, CIB3,
PROK2, STIM1, PISD, RPAP3, DUSP26, LRCH1, FYN, MBD1, MECOM, BRD3, ZKSCAN7, CHRM3, PIR, EXOC7, PALB2, TMPRSS11E, OTUB2, PRB3, MYO9B, KIFC1, EPS8, USP4, MSTO1, LPL, PAK3,
PDS5B, SLC25A22, CSH1, PCK2, CROCC, ZNF830, NPFFR2, HSPB8, MSH2, KRT17, CDC42EP4, PPIG, TOMM5, TNFRSF1B, GHRH, USH1G, SERPINB1, EMC3, CDH5, TP53INP1, ADAMTS5, HRH1, FABP9, ALDH2, ZBTB17,
BBX, CAPN3, F10, AKR1D1, NLN, ITGB7, KRT6B, PPP3CC, TNS1, UBE2N, CACNG4, KCNK2, ATP6V0C, AGO4, PGAM2, ARL8B, TRIM32, GSK3A, FTCD, RAP2B, PCK1, ZFP62, HES1, COMT, RAB1B,
HRH3, CRYBB3, ATP2B2, USP13, TPRG1L, ITGB3, GNB4, SAR1A, ATF3, CSH2, SLC9A6, CRHR1, GLRXP3, TREH, ARF3, UBE2H, TNFRSF4, TAGLN, TNFRSF1A, DBR1, RPA3, PTN, SMUG1, KIF5C, MACF1,
CYP2E1, FBF1, SYN2, PIP4K2A, AMPD3, SYT1, SVIL, OOSP1, ACTN1, RCSD1, CANX, PIWIL1, HNMT, IARS1, NT5C1A, TRIM24, ARHGAP1, ACP2, RPS19, ANXA6, SERPINE1, TAP2, SLC6A16, SLC6A9, SLC6A5,
SLC6A18, SLC6A17, SLC6A12, SLC6A13, SLC6A14, ZNF266, GPAM, GNL1, YY2, PGM2, SLC37A1, SLC6A20, SLC6A15, SLK, SERTAD1, SLC6A11, RPL23, CLPTM1, EFTUD2, NSMCE2, SLC6A8, DGAT1, FA2H, PIKFYVE, GLUD1,
RPP30, COX11, DEFA1B, SLC6A19, RGL2, GPT, GOT1L1, DEFA1, SLC6A3, SLC25A31, PDCD11, ME3, CFAP410, PSPC1, OSBPL3, SMARCC1, SEC24B, MED28, RPL10, PABPC1, NCKAP1, DNAAF10, RPA1, RAB28, IDI1,
NIPA1, REEP5, DBF4, ALG6, API5, DTX1, ADH4, TEAD2, CPSF3, CHPT1, AP3B1, GPT2, RP2, LPCAT1, MBOAT2, UBE2L3, MS4A2, MT2A, COX4I1, U2AF2, NLRX1, ARG2, CIRBP, LPCAT2, BUB3,
DENND2B, CEPT1, OR2H2, ADGRL1, CDC16, CALML3, POLD1, SMCP, GGCT, HMGB2, APRT, ZNF675, NOB1, INCENP, SSBP3, EMG1, C1S, SLC6A6, PDHA1, LCN1, CLCN6, DDB1, SNAP91, SDHC, PSPH,
AGGF1, HM13, NSA2, VAX2, GLUD2, POLR2A, HMX2, RUNX2, TRIM47, XYLT2, ARG1, PLA2G2D, SEC24A, TGFB3, MBNL1, GNE, ASRGL1, CASD1, PDC, HYI, MRC1, WWOX, YARS1, MTERF1, AGO1,
PADI3, AMER1, RAI14, NR1D1, CA8, GGPS1, CTDSP1, PLOD1, ASNS, KRT77, STIL, BCKDHA, METTL3, RS1, PGM3, FETUB, SPIC, PNPLA2, LIM2, SIX2, PHPT1, GPRC5B, CPB1, RPL8, NAGLU,
SLC25A29, SELENBP1, LEFTY1, VAT1, NOBOX, DGKQ, SYCN, CA5A, AARS1, HERC5, CELA3A, SOX9, HSD17B8, TAPBP, ORMDL3, ST7, DEFA4, GARS1, SUCLG2, LYVE1, PCSK2, TSR1, EIF4A3, BEAN1, ADAP2,
RENBP, IL21R, CER1, H1-7, ALKBH2, BMP7, LEFTY2, SGSM3, LDB1, ACAT1, ALDH4A1, ERCC2, CUL3, ABR, TMX1, GDF15, C20orf144, TNFRSF11B, GLI1, AK6, ME1, CCT8, CSMD1, GSTT2, MIB2,
ZNHIT2, JPT2, GSTT2B, RCN1, ISYNA1, RFC3, TOB1, PRG2, GLRA2, CABP1, ZNF85, ASIC5, SAMD4B, RHOBTB2, NKX6-2, BMP2K, TAF1L, IGHE, ACAA2, NTAN1, CSAD, TFAP2A, CD177, SPAG1, MUC15,
NOVA2, SLC25A3, ISM2, CA5B, NEGR1, PRKAB2, SHC2, LRATD2, HTR2A, XRCC1, NDUFAF6, GRIA3, ETV3, PTGDR2, HFM1, ALKBH1, TERF1, NPTXR, RNASE3, RUNX1T1, OR4F29, STAG2, SUPT20H, RAD21, GPR139,
SIPA1, SYNRG, CR2, DVL1, PSTPIP1, PGLS, MEST, MFRP, JPT1, PCP2, GBE1, TK2, CA10, H3-3B, H3-3A, UQCRC2, EXTL3, SLC27A5, FANCB, UNC50, HAPLN1, PLEKHO1, KRT3, SERPINB8, CETP,
LDLRAP1, CHD1L, HAO2, FAIM, HAO1, CYP4A11, USH1C, HPN, MAD2L2, C2CD4B, PGD, ATXN2, LGMN, ADGRG6, NKX2-5, NLRP12, RPS19BP1, TRAPPC2, SNRNP27, HGS, NADK, RNF112, NDUFA1, NCR3, GSTP1,
PRDM2, BAG1, TNRC6A, TAF1, ATL3, SPO11, NDUFS7, HLA-DRB5, ELF3, REXO1L1P, CNNM2, LMF1, SLC36A4, CYFIP1, CAPN15, PEAR1, BMP1, LIPF, PEX6, GZMH, CDK4, PGAM1, MAT2A, SHKBP1, SDCBP,
SHD, TMEM200C, TMEM200A, TAMALIN, SLC6A2, SIAE, TMEM11, CD274, DACT3, UQCRB, DCLK3, GSE1, PI3, TPT1, IFI35, BIK, AHCY, MYDGF, PDX1, UGDH, CCND3, RFXANK, IPPK, CD226, IDH3G,
ZEB1, SLC6A7, COX7A1, NCF2, INSR, ZBTB32, TCF7L2, MLYCD, STYK1, SFI1, OSTF1, CSF2, EFNB1, NELFCD, BBS9, PDE4D, XYLB, IDH3A, AGXT2, LMTK2, C21orf91, MTDH, SNRPD2, HEXD, MRPL27,
PHF19, MATN4, SDF2, COX15, CDK6, AOX1, RPS5, IDH3B, EGLN1, RFK, SLC5A8, DIO1, PPBP, CCND2, GPC2, UCP1, CAPN1, GABPA, HLA-DRB4, RETN, REN, SH3RF1, CD63, SOS1, MMP11,
UCHL3, ELK3, TRPV2, ISM1, GSTO2, MAGEA9B, MAGEA9, PTBP2, NDE1, VDR, CA14, ILF3, NPB, HGD, ETF1, DYNC1H1, SIK1, YBX2, GGA1, SPOP, C8A, CBL, SEC62, ATP9B, TAS1R2,
RPL15, MVP, GJB4, AIRE, IGSF6, RPS10, PSMC3, PAFAH1B1, CMPK1, FANCD2, PANX1, IL4, RPL7A, ACCS, C1orf174, EBF1, QRFPR, SF3B3, CLPB, ZNF410, GJB3, CARTPT, GREB1, H4C3, H4C2,
H4C1, H4C6, H4C5, H4C4, H4C12, H4C11, H4C9, H4C8, H4C15, H4C14, H4C13, H4C16, NDUFS4, ALK, CSPP1, ENG, CPVL, GAGE12F, BPGM, AGK, SUMO4, SAR1B, PRTN3, NOX1, FGF18,
RPL32, POU2F3, NR0B2, SLITRK1, NEDD1, PPIF, BLOC1S6, EPX, RHAG, ARHGEF25, OGG1, ATP5F1A, GLIS3, RDH11, NMT1, PEG10, IL5, TTC6, HLA-DRB1, WIPF2, RRM2, PPARGC1B, ISG15, RER1, MTM1,
SOD1, PLA2G5, RORA, SUMF2, SRI, FBXL15, DAD1, TSKU, CCNB1, CYP20A1, PAPSS2, APOC2, FOXP3, TBX1, GRM3, MCF2, ZDHHC23, LPP, GAGE12I, CTU2, TADA1, MKKS, RPL14, SPTSSA, IGHV4-31,
GPAT4, VARS1, BSX, CARS1, NPC1, CRY2, FOXG1, RCOR1, LDHB, PPP6C, EN1, MMRN1, ACP1, PPP5C, RBM14, SOS2, VEGFC, KALRN, MCM7, ZNF347, PPP2CB, ACAA1, CD82, BRIX1, CCL17,
PTOV1, CYB5A, PPEF1, RNASE2, GPR148, PPP1CB, NCF1C, NAGK, PRPF19, FKBP1A, TAF8, SSPN, PPP3CB, PTPN11, CHTF18, HPX, FER, PIGC, PPP1CC, HACL2, IQGAP3, PPP3R2, ESCO1, DNMT3L, NCF1,
CRYBA2, FADS2, FYRD1, SLC4A11, PHACTR4, CUL2, CPAMD8, PMS2P1, UBQLN3, SIX4, CRADD, NEFL, PTGIS, ICAM1, MYO9A, SPEN, CA6, MYO7A, CSRP3, FERMT3, PLIN4, CDK2, SNCA, DHX40, BTF3,
XYLT1, YY1, RPS12, GRXCR1, CDC42EP3, RBM15, PHIP, FBLIM1, MVD, OPCML, HLCS, PPP4C, MAPK1, FUZ, NUP93, GMEB1, CD80, PALLD, CTTNBP2, RTF1, RNF115, KRT20, RPS15A, SETD1A, DAB2,
CHM, FCER1A, TTC1, PPP1CA, MTSS1, ARAF, DGKA, RNF135, IRF6, MIS18BP1, PPT2, CASP14, AMPD2, CDCA4, APEX1, CALCOCO2, LPCAT3, WIPF3, ETFA, PRPF40B, CPT2, ARL6IP5, GML, LORICRIN, FNDC3A,
TLN1, H3-7, CRYBA4, RUVBL1, NCAPD2, NXF1, PCLO, CKAP5, HSD11B1, MALL, C1D, PMVK, RANBP1, HBG2, KDM5B, PLA2G2A, CHURC1, RGS4, LPXN, LDHAL6B, PELO, OLR1, EXT1, SET, CHEK1,
CDT1, EMP2, MPRIP, CHI3L1, RANBP10, PRAMEF6, KRT2, MYOG, SRSF10, INPP4B, HDAC6, SNX9, TANC1, CYP4B1, ARHGDIA, C1QTNF12, DRD3, EIF3F, NTSR1, ANGPT1, MUSTN1, ETV7, STK10, ISL1, ARHGAP8,
RTKN, XPO5, HIF3A, POLG2, SCIN, DNAJC5, HDAC8, CELA3B, KCNAB2, BLOC1S2, HK2, SDAD1, SNX3, WRAP73, RTP1, PPP1R9B, CD40LG, TM4SF1, ARHGEF18, ADAR, AOC3, CCR3, EXOC6B, CMA1, AFG2A,
LAMB1, OBSCN, TENT5D, IL1RN, TSN, EIF3H, RPS6, SMR3B, DPP10, CLASP1, MIXL1, THY1, AMPD1, CD86, PPP1R12C, CD79B, PIGF, UCK1, MIOX, AGAP3, ARPC1A, CRY1, TUBA1C, UCKL1, CASQ2,
SNRNP200, ASAP3, THOP1, BAIAP2L1, CCL22, DRC4, RAP1B, IL13, TPPP, HUWE1, FADD, NEURL1, MEI1, CLK1, LGR5, HYLS1, LRCH4, NF2, KDR, CLPS, TFDP3, CSNK1D, YWHAB, LDB3, FCER2,
PREP, LCAT, DIXDC1, FEZF1, WDR11, MYH13, TRPV5, UCK2, CEP135, SYNE3, DEGS1, HTT, SMN1, RAB1A, ORM2, CCNT1, KLK7, SLC1A6, STMN1, AQP4, HLA-DRB3, GNPDA1, GLS, CCIN, TMOD2,
NME6, GJA8, XPR1, SRL, CAP2, TBX21, APOH, VIT, ENTPD8, ATP5F1B, ZFR, NLRP2, NRG2, HLA-DPB1, NSD2, KLHL17, HOXD13, LSM1, ZNF224, COPA, TSLP, RORB, GATA3, ESF1, PSD,
EMILIN1, RAP1A, PLAUR, SHH, ROS1, DGAT2L6, SLC43A2, ADAD1, DHPS, CD40, DDB2, ANXA5, IL4R, SMARCB1, CCL11, ASPN, GYS1, UBA1, MPL, ENTPD3, HLA-C, CARD16, USP1, IL2RA, AACS,
HLA-DQB3, VCP, ANGPTL6, DFFB, SPTSSB, PKD1, MPI, NPY1R, MUC5B, NQO1, HFE, HLA-DQA1, VMAC, INPP5A, NOD2, CTLA4, WEE1, OSTC, FGFR3, DNAJC10, AUH, ASMT, ELF5, ACOT13, CRX,
CELF4, AADAT, LGALS7, PALD1, CTSK, SCAI, ARHGDIB, USP2, IRX2-DT, CD209, NTF4, IL7R, SCGB1A1, FEZF2, GYG2, FICD, SLC30A1, HOMER1, NHLRC1, KCNJ13, CA7, ISCA2, PGLYRP3, SV2A, ADAM33,
CIB1, CA12, HAND1, EHF, PRDM4, RARG, PNPO, CD164, CD19, PRRT2, DGAT2, IL10, MICU1, CTSG, HGF, RCOR2, METAP2, SCN7A, CDC42BPB, SRSF2, KISS1R, CR1, MYH15, NCAPD3, CDK2AP1,
RAB2A, MAZ, ATN1, OPN4, TESMIN, S100A13, CAP1, INTS8, FGG, SYNE2, CNKSR2, PRSS3, H2BC26, H2BC18, RGPD1, POU2AF1, H2BC9, H2BC5, NARF, KCNK18, H2BC1, L3MBTL1, SLC32A1, IL17C, MDGA2,
CNTN5, NGLY1, CLNS1A, SLC17A6, ARHGEF12, STING1, CXCL8, LAG3, DDX53, SCAMP1, GALE, CLEC4M, SMPD1, CHKA, CASP9, UBE3A, OCM2, H2BC7, H2BC4, TPCN1, CCL13, PNOC, CA13, OCM, ABCB6,
DAO, PPP2CA, CKAP2, ARX, SIL1, CHRNA10, PSMG3, CD69, SFTPD, SLC25A18, OMA1, F12, CAND2, CKM, BCO1, FANCM, NPLOC4, CCDC112, P2RY2, MKRN3, ARHGEF16, HRK, MMRN2, STK38, BHMT,
MPZL1, SI, DCC, COL3A1, STAT6, DBT, CSF2RB, PHB2, CHRNB3, CDH4, PARM1, GRID2, CRK, LAMC1, TNFSF4, LGALS3, GET4, MCOLN1, STAG3, OCA2, CXCL10, PTPN13, PEF1, SMC5, SEMG1,
DUSP1, FYB1, TPH1, RPS28, ERCC5, DDX21, GPC1, NEK7, QDPR, OR13H1, GALR1, CFI, H1-1, DOC2B, PPP3R1, PCGF1, SNHG12, UQCRC1, KCNH2, FXYD5, PTPRN2, SH3BP5, PEX19, EIF2B2, TSPAN7,
ENTPD1, BTNL2, TMEM43, GART, GPR176, TRAK1, CLTA, SHMT1, GYPC, DLD, BEST1, AMY2A, MKLN1, AQP7, MTOR, SMC1B, HES4, LIPA, ASPH, GOLIM4, FBXO43, COIL, LY6E, ENO1, MEGF6,
SCN1B, MFGE8, CD1D, STAT1, RPGRIP1L, XDH, RAG1, OTOP1, CYLD, FABP3, EPM2A, NETO1, IFITM2, DYRK1A, NR4A2, OTOF, AK1, DLX3, GH1, BTC, PINK1, CENPA, PARVA, UBR5, LHB,
MARK3, SLC12A6, HTR4, RAB8A, TSC2, ANXA4, A2M, MMP1, ABCG5, NEIL2, HRH4, PCDH19, ERV3-1, ITPR2, GYG1, SLC10A4, MITF, KCNAB1, MREG, SPIB, RIMS2, MMP13, RAB11B, YKT6, GP9,
OR10T2, PCSK7, SLC35E2B, ZDHHC17, QTRT1, KCNN2, APOC1, MAPK7, POMGNT1, RAB3D, NGFR, RIN2, KIFBP, GRM8, MBL2, RASAL1, COPB2, GCDH, STPG1, RHOT1, TLX3, ASIP, RGS2, PEX5, EIF3E,
BIN1, STAT3, DEFB106B, PURA, CCR5, MDM2, TCN2, GABRB2, GPER1, GRM4, SACK1H, PKLR, CDH9, CASS4, NRXN1, RAB17, PI4KB, CHL1, STXBP5, ZNF77, PRF1, GRIA4, SATB2, AURKA, TLR2,
NEK4, C12orf57, IGHA1, SBF1, HTR3B, PDLIM4, DCT, PRKAB1, DACT2, NOTO, MLX, F2R, FGF7, HLA-DQB1, ESCO2, ADH6, VPS29, FGL2, SPA17, NUDT1, WFDC2, CA9, EGR3, OAT, HOXA13,
IFITM5, IL13RA1, MID2, RAB6B, GLYAT, HOXA2, TXNIP, CCND1, SPTBN1, IGF2BP2, GPANK1, KCND3, ALAS1, DERL1, TRPV6, LDHAL6A, PEX1, NRAS, C3AR1, IL4I1, ADARB1, RNH1, HMX1, AGXT, CHRD,
PIK3CG, HLA-G, TMEM54, MLANA, KMO, HMGCS1, CFB, LY96, EPRS1, GDF2, SERPINE2, TAGAP, KCNK6, CCNF, CABIN1, SIN3B, TLR4, UGCG, TGS1, HMGA2, MNS1, SCGB2A1, TNFRSF18, SERPINC1, TCF7,
ACKR5, RPTOR, ADAM17
